REACTOME_MRNA_3_END_PROCESSING
Homo sapiens, MSigDB 2026.2.Hs, Reactome pathways

mRNA 3'-end processing

Exact source: R-HSA-72187

Members (152):
CLP1 SF3B5 SNRPB DHX9 PPP1CB U2AF1 PPP1CA EIF4A3 POLR2G DNAJC8 SLU7 GTF2F1 SNRNP70 POLR2C UBA52 TCERG1 PAPOLG UPF3B SNRPD2 CDC40 SNRPN NUDT21 U2SURP DDX42 POLR2F
CASC3 NCBP2 HTATSF1 MAGOH SRSF5 PABPN1 SRSF6 HNRNPA3 SF3B4 SYMPK HNRNPK LUZP4 RBM10 RNPS1 XRN2 POLR2J ZC3H11A SRSF7 SRRM2 SRSF11 SRSF9 CPSF4 POLR2D SF3B3 SARNP
U2AF1L4 SF3B6 MAGOHB SF3B2 ALYREF SRSF2 HNRNPU SUGP1 U2AF2 UBC SNRPA HNRNPA2B1 RBBP6 SNRPD1 WDR33 CPSF7 PCBP1 POLR2E PCBP2 GTF2F2 THOC7 SMNDC1 SNRPD3 POLR2K SF3A1
SF3B1 SRRT PPP1R10 PUF60 PRPF40A HNRNPM SRSF12 PPP1R8 DDX39B SNRPB2 HNRNPC CSTF2T RBM17 CHTOP SF3A2 FYTTD1 NCBP1 POLR2I SRSF10 UBB THOC2 HNRNPF POLR2H FUS FIP1L1
CPSF6 YBX1 RBM8A PCF11 THOC5 HNRNPA1 THOC3 RBMX SNRPC CPSF2 SF3A3 DDX5 SNRPG RPS27A TUT1 RBM5 CSTF2 SNRPE SRSF3 PTBP1 POLR2A HNRNPD SRSF8 HNRNPL SRSF4
SNRPA1 POLDIP3 SRSF1 CCAR1 RBM39 THOC6 CPSF1 CHERP TRA2B SRRM1 PAPOLA THOC1 POLR2B HNRNPR DDX39A DHX15 HNRNPH2 DHX38 SNRPF RBM25 CSTF1 DDX46 POLR2L HNRNPH1 CPSF3
CSTF3 PHF5A
